Fatty acid amide hydrolase (FAAH)
Therapeutic Target Database, successful target

Synonyms: Oleamidehydrolase; Anandamide amidohydrolase
Function: Degradesbioactive fatty acid amides like oleamide, the endogenous cannabinoid, anandamide and myristic amide to their corresponding acids, thereby serving to terminate the signaling functions of these molecules. Hydrolyzes polyunsaturated substrate anandamide preferentially as compared to monounsaturated substrates.

Drugs by highest clinical status
Approved: Thiopental (inhibitor); Propofol (inhibitor)
Phase 2: JNJ-42165279 (inhibitor); SSR411298 (inhibitor); IW-6118 (modulator); PF-04457845 (inhibitor)
Phase 1: IPI-940 (inhibitor)
Patented: Benzyl pyrrolyloxoacetamide derivative 1 (inhibitor); Carbamate derivative 8 (inhibitor); Azole derivative 2 (inhibitor); Tetra-substituted urea derivative 2 (inhibitor); Boronic acid derivative 1 (inhibitor); Aryl urea derivative 1 (inhibitor); Tetra-hydro-naphthalene derivative 1 (inhibitor); Heteroaryl-substituted urea derivative 2 (inhibitor); Benzyl pyrrolyloxoacetamide derivative 2 (inhibitor); N-alkyl-4-oxazolecar boxamide derivative 1 (inhibitor); Boronic acid derivative 5 (inhibitor); Azole derivative 4 (inhibitor); Tetra-hydro-naphthyridine derivative 1 (inhibitor); Azole derivative 5 (inhibitor); Azetidine urea derivative 3 (inhibitor); Benzoxazole derivative 1 (inhibitor); Boronic acid derivative 4 (inhibitor); Aryl urea derivative 3 (inhibitor); Enol carbamate derivative 1 (inhibitor); Piperazine urea derivative 1 (inhibitor); Imidazolyl urea derivative 1 (inhibitor); Azole derivative 1 (inhibitor); Spirocyclic diamine urea derivative 2 (inhibitor); Azetidine urea derivative 1 (inhibitor); Aryl urea derivative 5 (inhibitor); Spirocyclic diamine urea derivative 1 (inhibitor); Boronic acid derivative 6 (inhibitor); N-alkyl-4-oxazolecar boxamide derivative 2 (inhibitor); Ketoheterocycle derivative 3 (inhibitor); Azetidine urea derivative 2 (inhibitor); Aryl urea derivative 2 (inhibitor); Carbamate derivative 3 (inhibitor); Heteroaryl-substituted urea derivative 1 (inhibitor); Carbamate derivative 1 (inhibitor); Tetra-hydro-naphthalene derivative 3 (inhibitor); Isoxazoline derivative 4 (inhibitor); Azole derivative 3 (inhibitor); Boronic acid derivative 2 (inhibitor); Boronic acid derivative 3 (inhibitor); Isoxazoline derivative 2 (inhibitor); Isoxazoline derivative 1 (inhibitor); Tetrazolyl urea derivative 1 (inhibitor); Tetra-substituted urea derivative 1 (inhibitor); Ketoheterocycle derivative 1 (inhibitor); Tetra-hydro-naphthalene derivative 2 (inhibitor); Carbamate derivative 7 (inhibitor); Ketoheterocycle derivative 2 (inhibitor); Pyrrolidinyl urea derivative 1 (inhibitor); Isoxazoline derivative 3 (inhibitor); Aryl urea derivative 4 (inhibitor); Ketoheterocycle derivative 4 (inhibitor); Carbamide derivative 24 (inhibitor); Ethylaminopyrimidine derivative 1 (inhibitor); Carbamide derivative 26 (inhibitor); Carbamate derivative 16 (inhibitor); Carbamate derivative 17 (inhibitor); Carbamide derivative 25 (inhibitor); PMID26413912-Compound-84 (inhibitor); Carbamide derivative 1 (inhibitor); Carbamate derivative 9 (inhibitor)
Patented: Pyrimidinyl ethylenediamine derivative 1 (inhibitor); Pyrazole derivative 83 (inhibitor); PMID29053063-Compound-14 (inhibitor); Carbamate derivative 10 (inhibitor); Pyrazole derivative 84 (inhibitor); PMID29053063-Compound-11d (inhibitor); Piperazine carbamic compound 1 (inhibitor); Piperazine carbamic compound 2 (inhibitor); Pyrazole derivative 82 (inhibitor); Pyrazole derivative 81 (inhibitor); PMID29053063-Compound-15 (inhibitor); Pyrazole derivative 80 (inhibitor)
Investigative: 7-Phenyl-1-(1,3,4-thiadiazol-2-yl)-heptan-1-one (inhibitor); Propan-2-one O-3-butoxyphenylcarbamoyl oxime (inhibitor); Benzofuran-2-ylboronic acid (inhibitor); Cyclohexylmethylcarbamic Acid Biphenyl-3-yl Ester (inhibitor); 1,1,1-Trifluoro-undecan-2-one (inhibitor); Propan-2-one O-4-(heptyloxy)phenylcarbamoyl oxime (inhibitor); 2-Cyclohexylacetic acidbiphenyl-3-yl ester (inhibitor); 1-(4-methoxyoxazol-2-yl)-7-phenylheptan-1-one (inhibitor); N-(2-hydroxyethyl)linoleoylamide (inhibitor); 2-methoxyphenylboronic acid (inhibitor); Cyclohexylcarbamic acidbiphenyl-3-yl ester (inhibitor); Benzaldehyde O-4-(octyloxy)phenylcarbamoyl oxime (inhibitor); (+/-)-3-allyl-1-pent-4-enoylazetidin-2-one (inhibitor); 1-(oxazolo[4,5-b]pyridin-2-yl)octan-1-one (inhibitor); 3-(biphenyl-4-yl)-1-(oxazol-2-yl)propan-1-one (inhibitor); N-(2-iodoethyl)linoleoylamide (inhibitor); 4-fluorophenyl 1-(4-butoxyphenyl)propylcarbamate (inhibitor); 3,3-di(pent-4-enyl)azetidin-2-one (inhibitor); 1-(5-(pyridin-2-yl)oxazol-2-yl)pentan-1-one (inhibitor); BMS-1 (inhibitor); Propan-2-one O-4-(hexyloxy)phenylcarbamoyl oxime (inhibitor); (Z)-1-(benzo[d]oxazol-2-yl)octadec-9-en-1-one (inhibitor); 1-(oxazolo[4,5-b]pyridin-2-yl)pentan-1-one (inhibitor); Phenyl 1-(4-butoxyphenyl)propylcarbamate (inhibitor); 1-Benzooxazol-2-yl-6-phenyl-hexan-1-one (inhibitor); 2-fluorophenyl 4-(hexyloxy)phenylcarbamate (inhibitor); 3-chlorophenyl 4-butoxybenzylcarbamate (inhibitor); 1-(1,3,4-thiadiazol-2-yl)octadec-9-en-1-one (inhibitor); 4-(1,2,3-thiadiazol-4-yl)phenyl butylcarbamate (inhibitor); Phenylcarbamic Acid Biphenyl-3-yl Ester (inhibitor); 3-(benzo[d]oxazol-2-yl)phenyl propylcarbamate (inhibitor); 7-Phenyl-1-(pyridazin-3-yl)-heptan-1-one (inhibitor); Cyclopentylcarbamic Acid Biphenyl-3-yl Ester (inhibitor); Methyl 2-(7-phenylheptanoyl)oxazole-4-carboxylate (inhibitor); 2-fluorophenyl 4-butoxyphenylcarbamate (inhibitor); Pyridin-3-yl 4-butoxybenzylcarbamate (inhibitor); 7-Phenyl-1-(thiazol-2-yl)-heptan-1-one (inhibitor); Propan-2-one O-4-butoxybenzylcarbamoyl oxime (inhibitor); 2-chloro-1-(5-(pyridin-2-yl)oxazol-2-yl)ethanone (inhibitor); Propan-2-one O-4-(decyloxy)phenylcarbamoyl oxime (inhibitor); 4-Phenylbutylcarbamic Acid Biphenyl-3-yl Ester (inhibitor); Benzaldehyde O-4-(pentyloxy)phenylcarbamoyl oxime (inhibitor); 3-(4,5-Dihydrooxazol-2-yl)phenyl propylcarbamate (inhibitor); 1-(4-iodooxazol-2-yl)-7-phenylheptan-1-one (inhibitor); (+/-)-oxiran-2-ylmethyl (9Z)-hexadec-9-enoate (inhibitor); Nicotinaldehyde O-4-butoxyphenylcarbamoyl oxime (inhibitor); 1,1,1-Trifluoro-tridecan-2-one (inhibitor); 3-(ethoxycarbonyl)phenylboronic acid (inhibitor); Biphenyl-3-ylboronic acid (inhibitor); 6-Phenylhexylcarbamic Acid Biphenyl-3-yl Ester (inhibitor); 2-fluorophenyl 4-butoxybenzylcarbamate (inhibitor); 1-(4-acetyloxazol-2-yl)-7-phenylheptan-1-one (inhibitor); (+/-)-3-(but-3-enyl)-1-pent-4-enoylazetidin-2-one (inhibitor); 2-arachidonoylglycerol (inhibitor); 1-(oxazol-2-yl)octadec-9-en-1-one (inhibitor); Benzaldehyde O-4-(nonyloxy)phenylcarbamoyl oxime (inhibitor); Methyl 2-(7-phenylheptanoyl)oxazole-5-carboxylate (inhibitor); Propan-2-one O-4-propoxyphenylcarbamoyl oxime (inhibitor); 1-Biphenyl-4-ylmethylmaleimide (inhibitor); OL-92 (inhibitor)
Investigative: 2-fluorophenyl 4-(undecyloxy)phenylcarbamate (inhibitor); (Z)-1-(4-phenyloxazol-2-yl)octadec-9-en-1-one (inhibitor); 1-(5-Pyridin-2-yl-oxazol-2-yl)-octadec-9-yn-1-one (inhibitor); PHENMEDIPHAM (inhibitor); 2-fluorophenyl 4-(heptyloxy)phenylcarbamate (inhibitor); 2-(7-phenylheptanoyl)oxazole-4-carbaldehyde (inhibitor); 2,4-difluorophenyl 4-butoxybenzylcarbamate (inhibitor); 4-(thiazol-2-yl)phenyl butylcarbamate (inhibitor); Cyclohexyl biphenyl-4-ylcarbamate (inhibitor); Phenethylcarbamic Acid Biphenyl-3-yl Ester (inhibitor); Indan-2-ylcarbamic Acid Biphenyl-3-yl Ester (inhibitor); (Z)-2,2-Dimethyl-1-oxazol-2-yl-octadec-9-en-1-one (inhibitor); 8-Phenyloctylcarbamic Acid Biphenyl-3-yl Ester (inhibitor); OL-135 (inhibitor); Nicotinaldehyde O-4-propoxyphenylcarbamoyl oxime (inhibitor); Benzaldehyde O-4-(heptyloxy)phenylcarbamoyl oxime (inhibitor); (Z)-1-(pyridazin-3-yl)octadec-9-en-1-one (inhibitor); Phenyl-1,4-bismaleimide (inhibitor); Benzylcarbamic Acid Biphenyl-3-yl Ester (inhibitor); 1,4-bis(malimido)xylene (inhibitor); N-(2-iodethyl)arachidonylamide (inhibitor); 4-cyanophenylboronic acid (inhibitor); Nicotinaldehyde O-4-ethoxyphenylcarbamoyl oxime (inhibitor); 1-Oxazolo[4,5-b]pyridin-2-yl-octadec-9-yn-1-one (inhibitor); 1,1,1-Trifluoro-nonadecan-2-one (inhibitor); Propan-2-one O-4-(nonyloxy)phenylcarbamoyl oxime (inhibitor); 1,8-bis-maleimidodiethyleneglycol (inhibitor); 6-fluoropyridin-3-ylboronic acid (inhibitor); 2-(7-phenylheptanoyl)oxazole-5-carboxylic acid (inhibitor); 1-(5-(pyridin-2-yl)oxazol-2-yl)octadec-9-en-1-one (inhibitor); 1-(1,3,4-oxadiazol-2-yl)octadec-9-en-1-one (inhibitor); 4-(cyclohexylmethylcarbamoyloxy)benzoic acid (inhibitor); N-Hexylcarbamic Acid Biphenyl-3-yl Ester (inhibitor); 1-(oxazol-2-yl)-4-(piperidin-4-yl)butan-1-one (inhibitor); 7-Phenyl-1-(2H-tetrazol-5-yl)-heptan-1-one (inhibitor); (+/-)-oxiran-2-ylmethyl (9Z)-octadec-9-enoate (inhibitor); 3-cyanophenylboronic acid (inhibitor); 1-(1,2,4-Oxadiazol-3-yl)-7-phenylheptan-1-one (inhibitor); 7-phenyl-1-(5-phenyloxazol-2-yl)heptan-1-one (inhibitor); 2-(7-phenylheptanoyl)oxazole-4-carboxamide (inhibitor); 2-fluorophenyl 4'-ethylbiphenyl-4-ylcarbamate (inhibitor); PF3845 (inhibitor); 1-Biphenyl-4-ylmaleimide (inhibitor); 4-nonylphenylboronic acid (inhibitor); Benzaldehyde O-4-methoxyphenylcarbamoyl oxime (inhibitor); 1-(4-chlorooxazol-2-yl)-7-phenylheptan-1-one (inhibitor); (+/-)-3-allylazetidin-2-one (inhibitor); Phenyl 4-(hexyloxy)phenylcarbamate (inhibitor); 1-(oxazol-2-yl)-7-phenylheptan-1-one (inhibitor); Isopropylcarbamic Acid Biphenyl-3-yl Ester (inhibitor); Methoxy arachidonyl fluorophosphonate (inhibitor); HTS-00798 (inhibitor); 2-fluorophenyl 4-(decyloxy)phenylcarbamate (inhibitor); (Z)-1,1,1-Trifluoro-nonadec-10-en-2-one (inhibitor); 1,10-(methylenedi-4,1-phenylene)bismaleimide (inhibitor); 4-nitrophenylboronic acid (inhibitor); 1-(5-(furan-2-yl)oxazol-2-yl)octadec-9-en-1-one (inhibitor); Benzaldehyde O-4-ethoxyphenylcarbamoyl oxime (inhibitor); 3-(trifluoromethyl)phenyl 4-butoxybenzylcarbamate (inhibitor); 2-fluorophenyl 4-(octyloxy)phenylcarbamate (inhibitor)
Investigative: 1-(5-fluorooxazol-2-yl)-7-phenylheptan-1-one (inhibitor); 4-(1,2,3-thiadiazol-4-yl)phenyl hexylcarbamate (inhibitor); NICARBAZIN (inhibitor); Phenyl 4-(octyloxy)phenylcarbamate (inhibitor); 1-(5-(pyridin-2-yl)oxazol-2-yl)octan-1-one (inhibitor); 4-fluorophenylboronic acid (inhibitor); Naphthalen-2-yl cyclohexylcarbamate (inhibitor); 2-(7-phenylheptanoyl)oxazole-4-carbonitrile (inhibitor); N-arachidonylmaleimide (inhibitor); 1-(4-bromooxazol-2-yl)-7-phenylheptan-1-one (inhibitor); Phenyl 4-(dodecyloxy)phenylcarbamate (inhibitor); 1-DODECANOL (inhibitor); Allylcarbamic Acid Biphenyl-3-yl Ester (inhibitor); 2-fluorophenyl 4-(dodecyloxy)phenylcarbamate (inhibitor); Benzaldehyde O-4-(decyloxy)phenylcarbamoyl oxime (inhibitor); Phenyl 4-(heptyloxy)phenylcarbamate (inhibitor); Cyclobutylcarbamic Acid Biphenyl-3-yl Ester (inhibitor); 1,1,1-Trifluoro-9-phenyl-nonan-2-one (inhibitor); 1-(5-phenyloxazol-2-yl)octadec-9-en-1-one (inhibitor); Benzaldehyde O-4-butoxyphenylcarbamoyl oxime (inhibitor); Cyclopentyl(5-(pyridin-2-yl)oxazol-2-yl)methanone (inhibitor); Org-231295 (inhibitor); 4-(trifluoromethyl)phenylboronic acid (inhibitor); 3-(trifluoromethyl)phenylboronic acid (inhibitor); 3'-carbamoylbiphenyl-3-yl 6-phenylhexylcarbamate (inhibitor); Phenyl 4-(undecyloxy)phenylcarbamate (inhibitor); (Z)-2-Methyl-1-oxazol-2-yl-octadec-9-en-1-one (inhibitor); 7-phenyl-1-(4-phenyloxazol-2-yl)heptan-1-one (inhibitor); 1-(1,3,4-Oxadiazol-2-yl)-7-phenylheptan-1-one (inhibitor); 1-(5-methyloxazol-2-yl)-7-phenylheptan-1-one (inhibitor); 4-Nitrophenyl 4-Benzylpiperazine-1-carboxylate (inhibitor); Propan-2-one O-4-butoxyphenylcarbamoyl oxime (inhibitor); Benzaldehyde O-4-(hexyloxy)phenylcarbamoyl oxime (inhibitor); 1-Oxazolo[4,5-b]pyridin-2-yl-6-phenyl-hexan-1-one (inhibitor); 2-(7-phenylheptanoyl)oxazole-4-carboxylic acid (inhibitor); Propan-2-one O-4-(octyloxy)phenylcarbamoyl oxime (inhibitor); N-Butylcarbamic Acid Biphenyl-3-yl Ester (inhibitor); LY-2318912 (inhibitor); 2-fluorophenylboronic acid (inhibitor); 1-(1,2,4-Oxadiazol-5-yl)-7-phenylheptan-1-one (inhibitor); 4-(4,5-dihydrothiazol-2-yl)phenyl butylcarbamate (inhibitor); Phenyl 4-(decyloxy)phenylcarbamate (inhibitor); 1-(oxazol-2-yl)-3-(4-phenoxyphenyl)propan-1-one (inhibitor); PF750 (inhibitor); (+/-)-3-(pent-4-enyl)azetidin-2-one (inhibitor); Biphenyl-3-ylcarbamic acid cyclohexyl ester (inhibitor); JNJ-1661010 (inhibitor); 2-(7-phenylheptanoyl)oxazole-5-carbonitrile (inhibitor); LY-2183240 (inhibitor); 1-(5-(pyridin-2-yl)oxazol-2-yl)dodecan-1-one (inhibitor); N-Octylcarbamic Acid Biphenyl-3-yl Ester (inhibitor); 1-(4-methyloxazol-2-yl)-7-phenylheptan-1-one (inhibitor); 2-fluorophenyl 4-phenoxyphenylcarbamate (inhibitor); 1-(oxazolo[4,5-b]pyridin-2-yl)dodecan-1-one (inhibitor); 4-fluorophenyl 4-butoxybenzylcarbamate (inhibitor); Methylcarbamic Acid Biphenyl-3-yl Ester (inhibitor); 2-fluorophenyl 1-(4-butoxyphenyl)propylcarbamate (inhibitor); Propan-2-one O-4-(pentyloxy)phenylcarbamoyl oxime (inhibitor); 4-methoxyphenyl 1-(4-butoxyphenyl)propylcarbamate (inhibitor); Propan-2-one O-4-ethoxyphenylcarbamoyl oxime (inhibitor)
Investigative: Furan-2-ylmethylcarbamic Acid Biphenyl-3-yl Ester (inhibitor); Adamant-1-ylcarbamic Acid Biphenyl-3-yl Ester (inhibitor); Benzaldehyde O-4-propoxyphenylcarbamoyl oxime (inhibitor); Biphenyl-3-ylcarbamic Acid Biphenyl-3-yl Ester (inhibitor); 3-methoxyphenylboronic acid (inhibitor); 1,1,1-trifluoro-3-(octylsulfonyl)propan-2-one (inhibitor); Isopropyl 4-nitrophenyl dodecylphosphonate (inhibitor); 3-(decylsulfinyl)-1,1,1-trifluoropropan-2-one (inhibitor); 2,2-dimethyl-3-methyleneheptadecane (inhibitor); 3-(dodecylsulfonyl)-1,1,1-trifluoropropan-2-one (inhibitor); 4-cyanophenyl ethyl dodecylphosphonate (inhibitor); Benzo[b]thiophen-2-ylboronic acid (inhibitor); 1,1,1-trifluoro-3-(octylsulfinyl)propan-2-one (inhibitor); Octane-1-sulfonyl fluoride (inhibitor); 1,1,1-Trifluoro-7-phenylheptan-2-one (inhibitor); bromoenol lactone (inhibitor); 3-(dodecylsulfinyl)-1,1,1-trifluoropropan-2-one (inhibitor); 3-(decylthio)-1,1,1-trifluoropropan-2-one (inhibitor); 2-(biphenyl-4-yl)vinylboronic acid (inhibitor); 1,1,1-trifluorododecan-2-one (inhibitor); ARACHIDONYL TRIFLUOROMETHYLKETONE (inhibitor); Ethyl octylfluorophosphonate (inhibitor); 1,1,1-Trifluoro-8-phenyl-octan-2-one (inhibitor); 1,1,1-trifluoro-3-(octylthio)propan-2-one (inhibitor); Methyl icosylphosphonofluoridate (inhibitor); Dodecane-1-sulfonyl fluoride (inhibitor); AR-C70484XX (inhibitor); 3-(decylsulfonyl)-1,1,1-trifluoropropan-2-one (inhibitor); 1-Imidazol-1-yl-3-(4-octylphenoxy)propan-2-one (inhibitor); 1,1,1-trifluoro-3-(hexylthio)propan-2-one (inhibitor); AM-404 (inhibitor); Phenethylboronic acid (inhibitor); Isopropyl dodecylfluorophosphonate (inhibitor); N-(4-hydroxybenzyl)icosa-5,8,11,14-tetraenamide (inhibitor); VER-156084 (inhibitor); Chlorphrifos oxon (inhibitor); Biphenyl-4-ylboronic acid (inhibitor); 4-methoxyphenylboronic acid (inhibitor); PARAOXON (inhibitor); Phenyl Boronic acid (inhibitor)
